integrin alpha4-beta1 complex
Macaca mulatta, Gene Ontology annotations

An integrin complex that comprises one alpha4 subunit and one beta1 subunit.

Identifier: GO:0034668
Synonyms: alpha4-beta1 integrin complex; VLA-4 complex
Parent terms: is a integrin complex
Aspect: cellular component
Evidence codes: IBA biological aspect of ancestor; IEA electronic annotation

Genes annotated directly (3):
- EMILIN1 (elastin microfibril interfacer 1): part of, IEA
- ITGA4 (integrin subunit alpha 4): part of, IBA; IEA
- ITGB1 (integrin subunit beta 1): part of, IEA
